inositol hexakisphosphate binding
Candida dubliniensis CD36, Gene Ontology annotations

Binding to inositol hexakisphosphate.

Identifier: GO:0000822
Synonyms: InsP6 binding; IP6 binding
Parent terms: is a anion binding; is a alcohol binding
Aspect: molecular function
Evidence codes: IEA electronic annotation

Genes annotated directly (1):
- CD36_41660 (peptide alpha-N-acetyltransferase): enables, IEA
